Gene-disease associations from all sources, text mining included, DisGeNET
Organism: Homo sapiens

Macrothrombocytopenia-Stomatocytosis, Mediterranean: ABCG5, ABCG8
Macular Degeneration, Age-Related, 2: ABCA4, TRNL1
Macular Degeneration, Age-Related, 6: RAX2
Macular Degeneration, Age-Related, 7: HTRA1
Macular Degeneration, Age-Related, 9: C3
Macular Dystrophy, Butterfly-Shaped Pigmentary, 2: CTNNA1, PRPH2, MAPKAPK3
Macular amyloidosis: OSMR
Macular corneal dystrophy: CHST6, VSX1, LCAT, TAT, TGFBI
Macular corneal dystrophy Type II (disorder): CHST6
Macular cutaneous amyloidosis: NLRP1
Macular detachment: PLXNA2, PTGDS
Macular drusen: APOE, CFHR1, CFHR3, HMCN1
Macular fibrosis: ADM
Macular flecks: ELOVL4
Macular hyperpigmentation: ADAR, CRX
Macular hyperpigmented dermopathy: GNAQ, ST3GAL5
Macular hypopigmentation: ADAR, FOXE3
Macular hypopigmented whorls, streaks, and patches: MTOR
Macular pseudohole: PLXNA2
Macular schisis: PLXNA2, RS1
Mad Hatter Disease: JUN, S100B
Madarosis of eyebrow: BRAF
Madarosis of eyelid: COL7A1, MMP1, UROS, RNU4ATAC
Madelung-like forearm deformities: EXT1, EXT2
Mainzer-Saldino Disease: IFT140, IFT172, IMMT, WDR19, DYNC2H1
Major Congenital Anomaly: PRPH2, TST
Major Salivary Gland Carcinoma: ERBB2, DCLK1
Major histocompatibility complex class II deficiency: RFX5, RFXANK
Major neurocognitive disorder: SMUG1
Major psychiatric illness: ATP2A2, DLX4, EIF4EBP1, DISC2, DISC1
Mal de debarquement: CALCA
Malabsorption of Vitamin B12: CBLIF, CUBN, AMN
Malaise and fatigue: ATXN2, SH2B3
Malaligned carpal bone: GDF5
Malalignment of the great toenail: TBC1D24
Malan overgrowth syndrome: NFIX, CACNA1A
Malaria caused by Plasmodium not Plasmodium falciparum: LSAMP, LAMP3
Malassezia folliculitis: AIM2, NLRC4, CLEC7A, CLEC6A, NLRP3
Male Germ Cell Tumor: FAS, KIT, BCL10, DICER1, TP53
Male Infertility with Large-Headed, Multiflagellar, Polyploid Spermatozoa: AURKC
